ZNF382 (zinc finger protein 382)
Homo sapiens, ChEA3 tissue library, innate immunity

Content: genes co-expressed with the factor in samples of this tissue

Co-expressed genes (300):
CADPS2, SLC25A42, DSCAML1, HHIPL1, ZNF616, AL356289.1, BCL6B, CABP5, EGF, RP3-455H14.1, AGGF1P10, TEX13D, RP11-59H7.1, AC013470.8, CTB-2L9.1, RP11-73M18.11, XTBD1P2, KIF4CP, RP11-348M3.6, OR4K2, RP11-552J9.1, CTD-3093B17.2, MTCO1P56, PRSS2, RP11-652G5.2,
HNF1B, RP11-363I22.3, HMGN1P8, RP11-451O13.1, RPL17P37, IGLV3-12, CTC-505O3.1, RP11-266L9.3, RP11-755J8.1, IGLV3-1, DMRTC2, EEF1AKMT2, RP11-640N20.1, RP11-804F13.2, PGM5P4, PRDM12, PCDHGC5, SLC6A16, RPL13AP23, FAM194C, BEND3P1, UBE2D3P2, ZNF570, KRT42P, RP11-289I10.2,
RP11-401N16.2, C9orf43, RP11-212P7.1, MTMR8, ZNF138, PRSS1, POM121L1P, UBA52P7, RP11-38C17.1, EEF1B2P1, SULT2B1, RTTN, IGSF9B, PRSS55, RP11-114F3.2, JPH3, RP11-345J4.6, RP11-98J23.1, DOC2GP, MRPS21P9, KRT18P41, TRIM62, CH17-125A10.1, RP3-472M2.2, PMP2,
RP11-192C21.1, GPR75, WDR5B, ADCY10, PRAMENP, MAST3, DNAJB7, MAPKAPK5, STPG2, PCDHGB2, ECT2L, DUX4L19, RP11-175P13.3, RP11-6B6.3, ZSCAN22, CYP3A7, PCDHB9, RP11-167N24.3, SLC47A2, GYPE, TERF1, UBE2Q2P2, CHIAP2, KLHL11, LMBR1,
RP11-791G16.2, RP11-727F15.14, ADAMTSL2, C16orf82, MKX, TBC1D27P, CREB1, APOM, COL9A1, SLC35E2A, IGDCC3, HNRNPA1P3, BMS1P7, KRABD5, RP11-102M11.1, IGHV3-74, PABPC1P1, PCSK2, PALB2, TMEM232, RPL30P14, MPIG6B, RP11-1023L17.1, ACBD6, MGAT4EP,
AC092106.1, RP11-255H23.2, MED15P9, RP11-1012A1.4, PPIL6, AC005300.5, RGS22, LBHD1, LIN9, G6PC2, SULT1C5P, ANGPTL1, HMGN1P10, POMT1, VPS13B, IGLC5, H1-12P, RP3-449O17.1, ESCO1, IGHJ6, RADX, AIPL1, SPDYE9, ASB15, VWA2,
GHR, RBM4B, STPG1, COL4A4, ZNF157, PFN4, NEURL1, PCSK7, FADS6, SPDYE11, DUX4, SOX5, ZNF549, TMPRSS7, ZCWPW2, CCDC148, AC019109.1, RYR3, SMIM15, MACROD2, RP11-333E13.2, CCDC28A-AS1, AC005086.1, ACYP1, DLX6,
PCDHGA6, NKAIN3, HID1, RPL7AP26, PALMD, KCNQ5, RPS20P22, KBTBD12, SULT2A1, SGSM1, CTSLP2, ZNF66, RP11-701H24.9, NPHP3, THBS3, FAM162A, TARS2, DDHD2, MS4A10, FUT6, RP11-613M5.2, ELOCP33, CCDC120, ZNF714, PRUNE1,
CCDC13, RNF222, AGGF1P8, AC006987.4, EFHD1, SAMD5, MMS19, ZNF595, EGFL6, SCAI, GYPA, ZBTB14, PTCH1, RAD52, IGLC1, RPL21P135, TTN, FMO3, RP11-179A10.2, IGHVII-23-1, HRG, TFCP2, ZNF568, GRID1, MTRNR2L5,
FBXO2, RP11-566K19.12, AGO3, EXOC2, RPAIN, ADAMTSL5, RPGRIP1L, CTD-2574D22.6, INSYN1, RP11-390M11.1, MRPL53P1, TNR, TIAM2, WDR17, UBR1, XXBAC-BCX105G6.12, DUSP8P5, RP1-223H12.5, ZNF280D, RP11-345P4.6, PIGO, RP11-310N16.1, ZNF8, SLC18A1, FOXO1,
GLB1L3, TPTE2P1, CSPG4P12, ITSN2, SLC38A3, CHRNB4, AC012454.4, BICDL2, PTPRVP, ADCY10P1, ZNF677, ZNF605, ZNF493, TLCD3B, CD300LD, FCRL1, GTF2IRD2P1, TCEANC2, PRSS27, TRMT9B, ANKZF1, XKR4, GPR4, SLC7A14, RIMKLA,
NCBP3, PCDHA4, STAG3L5P, BHMT2, RP11-365F18.3, CAPS2, TERB2, ZNF114, BBS1, CYP8B1, PBOV1, ZFP30, LAS1L, WFDC12, LRP2BP, DNAH12, GLUD1P3, SRP9, SNTG1, CTA-276O3.4, ZNF470, KLHDC2, CCNT1, CDH18, METTL14
